# hyperinduction of antimicrobial peptide expression after infection WBPhenotype:0002459

Organism: Caenorhabditis elegans
Source: WormEnrichr library RNAi Phenotypes WormBase 2018
Set type: genes associated with a phenotype

Genes (31):
col-159, col-160, ykt-6, snf-9, sri-42, herd-1, F10C2.7, T04G9.4, sre-16, bus-12, bus-2, C31H5.1, C26B9.3, grd-1, sdc-2, T04C9.2, cpt-6, rml-1, fubl-1, dpy-20, ubc-17, edg-1, col-182, kola-1, C13C4.6,
mes-4, Y38C1AB.5, nhr-80, C14H10.3, tkt-1, sri-43
